Organism: Mus musculus
Source: Enrichr library MGI Mammalian Phenotype Level 4 2024
Set type: genes associated with a phenotype
Resource: http://www.informatics.jax.org/

Genes (79):
- Ambra1 (autophagy/beclin 1 regulator 1)
- Ap1ar (adaptor-related protein complex 1 associated regulatory protein)
- Ap4e1 (adaptor-related protein complex AP-4, epsilon 1)
- Apoe (apolipoprotein E)
- Barhl2 (BarH like homeobox 2)
- Bcl7b (B cell CLL/lymphoma 7B)
- Bmp4 (bone morphogenetic protein 4)
- Brd4 (bromodomain containing 4)
- C11ORF54
- C8ORF58
- Casp3 (caspase 3)
- Cdkn2a (cyclin dependent kinase inhibitor 2A)
- Clcc1 (chloride channel CLIC-like 1)
- Cln3 (CLN3 lysosomal/endosomal transmembrane protein, battenin)
- Cnga1 (cyclic nucleotide gated channel alpha 1)
- Cp (ceruloplasmin)
- Crb1 (crumbs family member 1, photoreceptor morphogenesis associated)
- Csk (c-src tyrosine kinase)
- Ctsh (cathepsin H)
- Cyp4v3 (cytochrome P450, family 4, subfamily v, polypeptide 3)
- Dab1 (disabled 1)
- Dazap2 (DAZ associated protein 2)
- Dbnl (drebrin-like)
- Dcaf7 (DDB1 and CUL4 associated factor 7)
- Drc8 (dynein regulatory complex subunit 8)
- Dscam (DS cell adhesion molecule)
- Dscaml1 (DS cell adhesion molecule like 1)
- Dyrk1b (dual-specificity tyrosine phosphorylation regulated kinase 1b)
- Rho (rhodopsin)
- Efcab14 (EF-hand calcium binding domain 14)
- Eif2b5 (eukaryotic translation initiation factor 2B, subunit 5 epsilon)
- Eif4h (eukaryotic translation initiation factor 4H)
- Emg1 (EMG1 N1-specific pseudouridine methyltransferase)
- Epas1 (endothelial PAS domain protein 1)
- Fkrp (fukutin related protein)
- Fscb (fibrous sheath CABYR binding protein)
- Ftsj1 (FtsJ RNA 2'-O-methyltransferase 1)
- Ginm1 (glycoprotein integral membrane 1)
- Hibadh (3-hydroxyisobutyrate dehydrogenase)
- Iqsec3 (IQ motif and Sec7 domain 3)
- Kdg4 (alpha-ketoglutarate dehydrogenase subunit 4)
- Klf12 (Kruppel-like transcription factor 12)
- Large1 (LARGE xylosyl- and glucuronyltransferase 1)
- Lep (leptin)
- Mboat4 (membrane bound O-acyltransferase domain containing 4)
- Mdh1b (malate dehydrogenase 1B, NAD (soluble))
- Mpp2 (membrane protein, palmitoylated 2 (MAGUK p55 subfamily member 2))
- Ndp (Norrie disease (pseudoglioma) (human))
- Neurod1 (neurogenic differentiation 1)
- Nmnat1 (nicotinamide nucleotide adenylyltransferase 1)
- Nr1d1 (nuclear receptor subfamily 1, group D, member 1)
- Nr2e1 (nuclear receptor subfamily 2, group E, member 1)
- Nudt5 (nudix hydrolase 5)
- Nup62 (nucleoporin 62)
- Parp1 (poly (ADP-ribose) polymerase family, member 1)
- Pde6c (phosphodiesterase 6C, cGMP specific, cone, alpha prime)
- Pigq (phosphatidylinositol glycan anchor biosynthesis, class Q)
- Prkab1 (protein kinase, AMP-activated, beta 1 non-catalytic subunit)
- Prr35 (proline rich 35)
- Rd3 (retinal degeneration 3)
- Reln (reelin)
- Rimoc1 (RAB7A interacting MON1-CCZ1 complex subunit 1)
- Rnf44 (ring finger protein 44)
- Rpusd2 (RNA pseudouridylate synthase domain containing 2)
- Rs1 (retinoschisis (X-linked, juvenile) 1 (human))
- Saxo6 (stabilizer of axonemal microtubules 6)
- Slc1a3 (solute carrier family 1 (glial high affinity glutamate transporter), member 3)
- Sox30 (SRY (sex determining region Y)-box 30)
- Thra (thyroid hormone receptor alpha)
- THUMPD3-AS1
- Trappc2 (trafficking protein particle complex 2)
- Trib2 (tribbles pseudokinase 2)
- Tulp1 (TUB like protein 1)
- Ube3b (ubiquitin protein ligase E3B)
- Vps37d (vacuolar protein sorting 37D)
- Zbtb5 (zinc finger and BTB domain containing 5)
- Zfp580 (zinc finger protein 580)
- ZNF395
- Zscan21 (zinc finger and SCAN domain containing 21)

Gene list: Abnormal Retina Inner Nuclear Layer Morphology MP:0003733
